melanocyte adhesion
Sus scrofa, Gene Ontology annotations

The attachment of a melanocyte to another cell via adhesion molecules.

Identifier: GO:0097326
Parent terms: is a epithelial cell-cell adhesion
Aspect: biological process
Evidence codes: ISS sequence or structural similarity

Genes annotated directly (1):
- KIT (KIT proto-oncogene, receptor tyrosine kinase): involved in, ISS
